GO term: geranyl diphosphate biosynthetic process
Species: Dictyostelium discoideum
Database: Gene Ontology annotations
Description: The chemical reactions and pathways resulting in the formation of geranyl diphosphate.
Identifier: GO:0033384
Synonyms: geranyl diphosphate anabolism; geranyl diphosphate biosynthesis; geranyl diphosphate formation; geranyl diphosphate synthesis; geranyldiphosphate biosynthetic process
Parent terms: is a phospholipid biosynthetic process; is a terpenoid biosynthetic process; is a geranyl diphosphate metabolic process
Aspect: biological process
Evidence codes: IEA electronic annotation

Genes annotated directly: involved in, IEA (4):
ggps1 fps DDB_G0278823 DDB_G0268742
